Disease: narcolepsy 1
Species: Homo sapiens
Database: GenCC gene-disease validity submissions
Identifier: MONDO:0008062

Genes (1):
- HCRT (hypocretin neuropeptide precursor): limited (autosomal dominant, Ambry Genetics); limited (autosomal dominant, PanelApp Australia) PMID:10973318 PMID:11148249

Shown not to apply (1):
- HCRT : no known disease relationship (autosomal dominant, Labcorp Genetics (formerly Invitae))
